Set: Norepinephrine Neuronal Release
Species: Homo sapiens
Database: Enrichr library Elsevier Pathway Collection
Set type: genes taking part in a curated pathway
Resource: http://www.transgene.ru/disease-pathways/

Genes (44):
- ADRA1B (adrenoceptor alpha 1B)
- ADRB1 (adrenoceptor beta 1)
- ARF6 (ARF GTPase 6)
- CACNA1A (calcium voltage-gated channel subunit alpha1 A)
- CACNA2D2 (calcium voltage-gated channel auxiliary subunit alpha2delta 2)
- CACNB4 (calcium voltage-gated channel auxiliary subunit beta 4)
- CACNG2 (calcium voltage-gated channel auxiliary subunit gamma 2)
- CDC42 (cell division cycle 42)
- CLIP1 (CAP-Gly domain containing linker protein 1)
- CPLX1 (complexin 1)
- DBH (dopamine beta-hydroxylase)
- DDC (dopa decarboxylase)
- IQGAP1 (IQ motif containing GTPase activating protein 1)
- KIF3A (kinesin family member 3A)
- KIF3B (kinesin family member 3B)
- KIF5B (kinesin family member 5B)
- KIFAP3 (kinesin associated protein 3)
- NAPA (NSF attachment protein alpha)
- NSF (N-ethylmaleimide sensitive factor, vesicle fusing ATPase)
- RAB10 (RAB10, member RAS oncogene family)
- RAB11A (RAB11A, member RAS oncogene family)
- RAB13 (RAB13, member RAS oncogene family)
- RAB3A (RAB3A, member RAS oncogene family)
- RAB3IP (RAB3A interacting protein)
- RAB5A (RAB5A, member RAS oncogene family)
- RAB8A (RAB8A, member RAS oncogene family)
- RHOQ (ras homolog family member Q)
- SLC18A2 (solute carrier family 18 member A2)
- SLC22A2 (solute carrier family 22 member 2)
- SLC22A3 (solute carrier family 22 member 3)
- SLC7A5 (solute carrier family 7 member 5)
- SNAP23 (synaptosome associated protein 23)
- SNAP25 (synaptosome associated protein 25)
- SNAPIN (SNAP associated protein)
- STX1A (syntaxin 1A)
- STXBP1 (syntaxin binding protein 1)
- STXBP3 (syntaxin binding protein 3)
- SYN1 (synapsin I)
- SYT1 (synaptotagmin 1)
- TH (tyrosine hydroxylase)
- UNC13B (unc-13 homolog B)
- VAMP2 (vesicle associated membrane protein 2)
- VAMP3 (vesicle associated membrane protein 3)
- VAMP8 (vesicle associated membrane protein 8)
